Organism: Saccharomyces cerevisiae S288C
Source: Saccharomyces Genome Database phenotype annotations

Genes whose perturbation gives this phenotype (1):
- ASR1 (ubiquitin-protein ligase ASR1): null, classical genetics PMID:16391921; null, homozygous diploid PMID:16391921

Phenotype: resistance to chemicals: normal (butan-1-ol)
Parent terms: is a resistance to chemicals: normal
